Organism: Homo sapiens
Source: Human Protein Atlas

Genes (379):
- ABCA4: (group enriched, 686.3 nCPM)
- ABCB5: (group enriched, 219.9 nCPM)
- ABCC5: (cell type enhanced, 822.8 nCPM)
- ACCSL: (group enriched, 10.3 nCPM)
- ACP5: (cell type enhanced, 149.2 nCPM)
- ADAD2: (cell type enhanced, 268.6 nCPM)
- ADGRG1: (cell type enhanced, 227.3 nCPM)
- ADORA2B: (cell type enhanced, 59.7 nCPM)
- ADRA2B: (cell type enhanced, 8.5 nCPM)
- ADRA2C: (cell type enhanced, 29.8 nCPM)
- ADTRP: (cell type enhanced, 311.2 nCPM)
- AIFM3: (cell type enhanced, 12.8 nCPM)
- ALX1: (cell type enriched, 113.2 nCPM)
- AMIGO1: (cell type enhanced, 12.8 nCPM)
- AP3M2: (cell type enhanced, 103.5 nCPM)
- APLP1: (cell type enhanced, 174.8 nCPM)
- APOD: (cell type enhanced, 1181.0 nCPM)
- APOE: (cell type enhanced, 3427.4 nCPM)
- APOLD1: (cell type enhanced, 238.7 nCPM)
- ARMC9: (cell type enhanced, 481.7 nCPM)
- ARSI: (cell type enhanced, 29.4 nCPM)
- ASB11 (ankyrin repeat and SOCS box containing 11): (cell type enhanced, 19.1 nCPM)
- ASB13: (cell type enhanced, 174.8 nCPM)
- ASPNAT: (cell type enhanced, 38.4 nCPM)
- ATG4C: (group enriched, 302.7 nCPM)
- ATP10B: (group enriched, 2621.7 nCPM)
- ATP1B2: (group enriched, 213.1 nCPM)
- ATP6V0E2: (cell type enhanced, 187.6 nCPM)
- BCAN: (group enriched, 336.8 nCPM)
- BCO1 (beta-carotene oxygenase 1): (cell type enriched, 375.1 nCPM)
- BEST1: (group enriched, 2067.5 nCPM)
- BIRC7 (baculoviral IAP repeat containing 7): (cell type enhanced, 36.9 nCPM)
- BMP4: (cell type enriched, 289.9 nCPM)
- BMP7: (cell type enhanced, 362.4 nCPM)
- BTC: (cell type enhanced, 76.7 nCPM)
- CA14: (group enriched, 196.1 nCPM)
- CACNA1D: (cell type enhanced, 716.2 nCPM)
- CACNB2: (cell type enhanced, 2600.4 nCPM)
- CCDC177: (cell type enhanced, 4.3 nCPM)
- CCDC33: (cell type enhanced, 51.2 nCPM)
- CCDC51: (cell type enhanced, 81.0 nCPM)
- CCDC60: (cell type enhanced, 140.7 nCPM)
- CD207: (group enriched, 4.3 nCPM)
- CDC42EP3: (cell type enhanced, 563.7 nCPM)
- CDH3: (cell type enhanced, 264.3 nCPM)
- CDK2: (group enriched, 141.9 nCPM)
- CDO1: (group enriched, 200.4 nCPM)
- CEP72: (cell type enhanced, 181.5 nCPM)
- CFAP161: (cell type enhanced, 191.8 nCPM)
- CHADL: (cell type enhanced, 46.9 nCPM)
- CHCHD6: (cell type enhanced, 455.3 nCPM)
- CHRNA3: (cell type enhanced, 503.0 nCPM)
- CHRNA9 (cholinergic receptor nicotinic alpha 9 subunit): (cell type enhanced, 2.0 nCPM)
- CHSY3: (cell type enhanced, 411.6 nCPM)
- CLCN2 (chloride voltage-gated channel 2): (cell type enhanced, 85.3 nCPM)
- CLCN4 (Cl-/H+ antiporter 4): (cell type enhanced, 106.6 nCPM)
- CLCN7: (cell type enhanced, 112.0 nCPM)
- CLDN19: (group enriched, 98.0 nCPM)
- CLEC12B: (group enriched, 155.8 nCPM)
- CLIC6: (group enriched, 856.9 nCPM)
- CNBD1: (group enriched, 375.1 nCPM)
- CNGB3: (group enriched, 771.6 nCPM)
- CNTF: (cell type enhanced, 2.0 nCPM)
- CNTN3: (cell type enhanced, 549.9 nCPM)
- COL20A1 (collagen type XX alpha 1 chain): (group enriched, 93.8 nCPM)
- COL8A1: (cell type enhanced, 873.9 nCPM)
- COL8A2: (cell type enhanced, 72.5 nCPM)
- COMMD7 (COMM domain containing 7): (cell type enhanced, 4.3 nCPM)
- CPEB2: (cell type enhanced, 436.8 nCPM)
- CRX: (group enriched, 370.9 nCPM)
- CRYGN: (cell type enhanced, 8.5 nCPM)
- CRYM: (cell type enhanced, 44.2 nCPM)
- CSPG5: (group enriched, 225.9 nCPM)
- CST3: (cell type enhanced, 11782.8 nCPM)
- CTSD: (cell type enhanced, 55.4 nCPM)
- CTSF: (cell type enhanced, 203.4 nCPM)
- CTSK: (group enriched, 238.7 nCPM)
- CTXND1: (cell type enhanced, 78.5 nCPM)
- CYB561A3: (group enriched, 530.3 nCPM)
- CYB561D2: (cell type enhanced, 2.0 nCPM)
- CYGB: (cell type enhanced, 133.4 nCPM)
- CYP27A1: (cell type enhanced, 298.4 nCPM)
- CYSLTR2: (cell type enhanced, 83.6 nCPM)
- CYTH3: (cell type enhanced, 575.7 nCPM)
- DAAM1: (cell type enhanced, 1155.3 nCPM)
- DBP: (cell type enhanced, 102.3 nCPM)
- DCT: (cell type enriched, 9101.9 nCPM)
- DMRTA1: (cell type enhanced, 42.6 nCPM)
- DNAI3 (dynein axonemal intermediate chain 3): (cell type enhanced, 363.6 nCPM)
- DOCK7: (cell type enhanced, 694.9 nCPM)
- DRD4: (group enriched, 42.6 nCPM)
- DSTYK (dual serine/threonine and tyrosine protein kinase): (cell type enhanced, 288.6 nCPM)
- DUSP6: (cell type enhanced, 392.2 nCPM)
- DYNC1I1: (cell type enhanced, 588.3 nCPM)
- EDNRB: (cell type enhanced, 750.2 nCPM)
- EFR3B: (cell type enhanced, 537.1 nCPM)
- EGLN3: (cell type enhanced, 419.4 nCPM)
- EMP3: (cell type enhanced, 1040.7 nCPM)
- ENPP2: (group enriched, 2391.5 nCPM)
- ENSG00000250644: (cell type enhanced, 4.3 nCPM)
- ENSG00000269035: (group enriched, 76.7 nCPM)
- ENSG00000279983: (cell type enhanced, 12.8 nCPM)
- ENSG00000285526: (cell type enhanced, 4.3 nCPM)
- EPHA5: (cell type enhanced, 120.9 nCPM)
- ERMN: (group enriched, 716.2 nCPM)
- EXOC1L: (cell type enhanced, 4.3 nCPM)
- F2RL2: (cell type enhanced, 17.1 nCPM)
- FADS1: (cell type enhanced, 187.6 nCPM)
- FADS2: (cell type enhanced, 183.3 nCPM)
- FAM161A: (cell type enhanced, 162.0 nCPM)
- FAM221A: (cell type enhanced, 251.5 nCPM)
- FCRLA: (cell type enhanced, 26.9 nCPM)
- FEZ1: (cell type enhanced, 139.6 nCPM)
- FGF17: (cell type enhanced, 4.3 nCPM)
- FGF2: (cell type enhanced, 132.2 nCPM)
- FGFBP2: (group enriched, 96.2 nCPM)
- FICD: (cell type enhanced, 72.5 nCPM)
- FLRT2: (cell type enhanced, 788.6 nCPM)
- FLVCR2: (cell type enhanced, 370.9 nCPM)
- FMN1: (cell type enhanced, 970.4 nCPM)
- FNDC5: (cell type enhanced, 42.6 nCPM)
- FOXD1: (cell type enhanced, 21.3 nCPM)
- FOXD3: (cell type enhanced, 15.1 nCPM)
- FOXRED2 (FAD dependent oxidoreductase domain containing 2): (cell type enhanced, 51.2 nCPM)
- FRZB: (group enriched, 1492.0 nCPM)
- FYB2: (cell type enhanced, 567.0 nCPM)
- GALNT11: (cell type enhanced, 443.3 nCPM)
- GALP: (cell type enhanced, 4.3 nCPM)
- GAP43: (group enriched, 81.0 nCPM)
- GDF11: (cell type enriched, 413.5 nCPM)
- GEM: (cell type enhanced, 400.7 nCPM)
- GLDC: (cell type enhanced, 230.2 nCPM)
- GOLGA6B: (group enriched, 4.3 nCPM)
- GOT2: (cell type enhanced, 294.1 nCPM)
- GPM6A: (cell type enhanced, 2110.2 nCPM)
- GPM6B: (cell type enhanced, 877.3 nCPM)
- GPNMB (glycoprotein nmb): (cell type enhanced, 1123.6 nCPM)
- GPR137B: (cell type enhanced, 317.9 nCPM)
- GPR143: (cell type enriched, 321.7 nCPM)
- GPR155 (G protein-coupled receptor 155): (cell type enhanced, 404.1 nCPM)
- GPR61: (cell type enhanced, 38.4 nCPM)
- GSDMA: (cell type enhanced, 8.5 nCPM)
- GSTT2: (cell type enhanced, 5.6 nCPM)
- GULP1: (cell type enhanced, 810.0 nCPM)
- HACD1: (cell type enhanced, 147.7 nCPM)
- HHATL: (cell type enhanced, 33.0 nCPM)
- HHLA1: (cell type enhanced, 2.0 nCPM)
- HLCS: (cell type enhanced, 571.2 nCPM)
- HOXC9: (cell type enhanced, 12.4 nCPM)
- HR: (cell type enhanced, 46.9 nCPM)
- HRH4 (histamine receptor H4): (cell type enhanced, 8.5 nCPM)
- HUNK: (cell type enhanced, 157.7 nCPM)
- INPP4B: (cell type enhanced, 1699.8 nCPM)
- INPP5K: (group enriched, 929.3 nCPM)
- INSYN2B: (cell type enhanced, 196.1 nCPM)
- IRF4: (cell type enhanced, 167.3 nCPM)
- ITGAV: (cell type enhanced, 3065.1 nCPM)
- ITGB8: (cell type enhanced, 2285.0 nCPM)
- ITGBL1: (cell type enhanced, 196.1 nCPM)
- KCNAB2 (potassium voltage-gated channel subfamily A regulatory beta subunit 2): (cell type enhanced, 201.6 nCPM)
- KCNE4: (cell type enhanced, 85.2 nCPM)
- KCNH5 (potassium voltage-gated channel subfamily H member 5): (cell type enhanced, 439.1 nCPM)
- KCNJ13: (cell type enhanced, 68.2 nCPM)
- KCNQ4: (cell type enhanced, 98.0 nCPM)
- KCTD4: (cell type enriched, 72.5 nCPM)
- KIAA1549L: (cell type enhanced, 218.6 nCPM)
- KIAA1614: (cell type enhanced, 46.9 nCPM)
- KIF1A: (cell type enhanced, 136.4 nCPM)
- KIF25: (cell type enhanced, 38.4 nCPM)
- KIRREL2: (cell type enhanced, 29.8 nCPM)
- KIT: (cell type enhanced, 649.5 nCPM)
- KLHL34: (cell type enhanced, 8.5 nCPM)
- KRT27: (cell type enhanced, 8.1 nCPM)
- L1CAM: (cell type enhanced, 47.9 nCPM)
- LCE2A: (cell type enriched, 4.3 nCPM)
- LCE5A: (group enriched, 2.0 nCPM)
- LCNL1 (lipocalin like 1): (cell type enhanced, 59.7 nCPM)
- LEF1: (cell type enhanced, 213.5 nCPM)
- LGI1: (cell type enhanced, 157.7 nCPM)
- LGI3: (cell type enhanced, 74.4 nCPM)
- LHX2: (group enriched, 123.6 nCPM)
- LMNTD1: (cell type enhanced, 336.8 nCPM)
- LMO1: (group enriched, 149.2 nCPM)
- LOC122455342: (cell type enhanced, 46.9 nCPM)
- LRAT (lecithin retinol acyltransferase): (cell type enriched, 1956.7 nCPM)
- LRIT2: (group enriched, 12.8 nCPM)
- LRIT3: (group enriched, 17.1 nCPM)
- LRP8: (group enriched, 601.1 nCPM)
- LRRN4CL: (cell type enhanced, 25.6 nCPM)
- LSR: (cell type enhanced, 362.4 nCPM)
- LYSET: (cell type enhanced, 2.2 nCPM)
- LZTS1: (cell type enhanced, 121.3 nCPM)
- MAB21L1: (cell type enhanced, 85.3 nCPM)
- MAB21L2 (mab-21 like 2): (cell type enhanced, 12.8 nCPM)
- MAGEB17: (group enriched, 4.3 nCPM)
- MCHR1: (group enriched, 6.2 nCPM)
- MCOLN3: (cell type enhanced, 280.9 nCPM)
- MFAP2: (cell type enhanced, 3.0 nCPM)
- MFRP: (cell type enriched, 81.0 nCPM)
- MFSD12: (cell type enhanced, 313.6 nCPM)
- MIA: (cell type enhanced, 109.6 nCPM)
- MITF: (cell type enhanced, 2101.2 nCPM)
- MLANA: (cell type enriched, 2723.9 nCPM)
- MMP17: (cell type enhanced, 86.9 nCPM)
- MSANTD7: (group enriched, 2.3 nCPM)
- MSC: (cell type enhanced, 50.7 nCPM)
- MSI1: (cell type enhanced, 63.9 nCPM)
- MTHFD1L: (cell type enhanced, 766.7 nCPM)
- MYO5A: (cell type enhanced, 1050.7 nCPM)
- MYO7A: (cell type enhanced, 81.0 nCPM)
- MYOC: (group enriched, 64.4 nCPM)
- MYRF: (cell type enhanced, 349.6 nCPM)
- MYRFL: (cell type enhanced, 187.6 nCPM)
- MYRIP: (cell type enhanced, 5171.0 nCPM)
- NALCN: (cell type enhanced, 366.6 nCPM)
- NANOS1: (cell type enhanced, 21.3 nCPM)
- NELL2: (cell type enhanced, 567.0 nCPM)
- NETO2: (cell type enhanced, 230.2 nCPM)
- NLK: (cell type enhanced, 989.0 nCPM)
- NOG: (group enriched, 98.0 nCPM)
- NOP9: (cell type enhanced, 4.3 nCPM)
- NPFFR1: (group enriched, 29.8 nCPM)
- NPIPB11: (cell type enhanced, 46.9 nCPM)
- NRN1L: (cell type enhanced, 4.3 nCPM)
- NSG1: (cell type enhanced, 447.4 nCPM)
- OCA2: (group enriched, 242.2 nCPM)
- OPCML: (group enriched, 2067.5 nCPM)
- OR1B1: (cell type enhanced, 4.3 nCPM)
- OR51E2: (group enriched, 42.6 nCPM)
- OR7C1: (cell type enhanced, 44.0 nCPM)
- OSBPL1A: (cell type enhanced, 643.7 nCPM)
- OSTM1: (cell type enhanced, 443.4 nCPM)
- OTX2: (group enriched, 264.3 nCPM)
- P2RX7: (cell type enhanced, 194.7 nCPM)
- PAG1: (cell type enhanced, 842.8 nCPM)
- PAQR4: (cell type enhanced, 85.3 nCPM)
- PAX3: (group enriched, 374.3 nCPM)
- PCDH18: (cell type enhanced, 106.6 nCPM)
- PCDHB11: (cell type enhanced, 12.8 nCPM)
- PCDHB13: (cell type enhanced, 8.5 nCPM)
- PCP4: (cell type enhanced, 2157.1 nCPM)
- PCSK2: (group enriched, 450.8 nCPM)
- PCYT1B: (cell type enhanced, 63.9 nCPM)
- PHACTR2: (cell type enhanced, 878.2 nCPM)
- PHKA1: (cell type enhanced, 170.5 nCPM)
- PHYHIPL: (cell type enhanced, 311.2 nCPM)
- PIP4P2: (cell type enhanced, 200.4 nCPM)
- PITPNA: (cell type enhanced, 1334.3 nCPM)
- PKDREJ: (cell type enhanced, 4.3 nCPM)
- PKNOX2: (cell type enhanced, 225.9 nCPM)
- PLA2G5: (cell type enhanced, 370.9 nCPM)
- PLAC9: (cell type enhanced, 541.4 nCPM)
- PLD5: (group enriched, 1956.7 nCPM)
- PLEKHB1: (cell type enhanced, 648.0 nCPM)
- PLEKHH1: (cell type enhanced, 238.7 nCPM)
- PLEKHO2: (cell type enhanced, 4.3 nCPM)
- PLOD3: (cell type enhanced, 110.4 nCPM)
- PLPPR4: (group enriched, 182.1 nCPM)
- PMEL: (cell type enriched, 3051.8 nCPM)
- PNMA8A: (cell type enhanced, 34.1 nCPM)
- PNPLA3: (cell type enhanced, 601.1 nCPM)
- PNPLA5: (cell type enhanced, 4.3 nCPM)
- PRDM16: (cell type enhanced, 319.7 nCPM)
- PRELP: (cell type enhanced, 292.2 nCPM)
- PRKCQ: (cell type enhanced, 217.4 nCPM)
- PRODH: (group enriched, 4.5 nCPM)
- PRSS33: (cell type enriched, 110.8 nCPM)
- PRXL2A: (cell type enhanced, 763.1 nCPM)
- PTGDS: (cell type enhanced, 8854.2 nCPM)
- PTPN13: (cell type enhanced, 1381.2 nCPM)
- QPCT: (group enriched, 857.0 nCPM)
- RAB38 (RAB38, member RAS oncogene family): (cell type enhanced, 141.2 nCPM)
- RAPGEF4: (cell type enhanced, 673.5 nCPM)
- RASL12: (cell type enhanced, 93.8 nCPM)
- RBP1: (cell type enhanced, 3103.4 nCPM)
- RD3L: (cell type enhanced, 12.8 nCPM)
- RDH10 (retinol dehydrogenase 10): (cell type enhanced, 920.8 nCPM)
- RDH11: (cell type enhanced, 59.7 nCPM)
- RDH5: (cell type enhanced, 17.1 nCPM)
- RGR: (group enriched, 2638.8 nCPM)
- RGS9BP: (group enriched, 38.4 nCPM)
- RIPPLY3 (ripply transcriptional repressor 3): (cell type enhanced, 4.3 nCPM)
- RLBP1: (group enriched, 2510.9 nCPM)
- RNASE1: (group enriched, 2562.0 nCPM)
- RORB: (group enriched, 686.3 nCPM)
- RPE65: (cell type enriched, 7170.3 nCPM)
- RRH: (group enriched, 349.6 nCPM)
- SCAI: (cell type enhanced, 498.8 nCPM)
- SDCBP: (cell type enhanced, 1317.4 nCPM)
- SELENOW: (cell type enhanced, 1470.7 nCPM)
- SERPINF1: (group enriched, 4429.2 nCPM)
- SESN3 (sestrin 3): (cell type enhanced, 456.1 nCPM)
- SFRP5: (cell type enhanced, 528.6 nCPM)
- SGK3: (cell type enhanced, 294.1 nCPM)
- SIX3: (group enriched, 221.7 nCPM)
- SLC16A12: (group enriched, 417.8 nCPM)
- SLC16A14: (cell type enriched, 852.6 nCPM)
- SLC16A3: (cell type enhanced, 660.8 nCPM)
- SLC16A8: (cell type enriched, 532.9 nCPM)
- SLC1A4: (cell type enhanced, 245.3 nCPM)
- SLC22A8: (group enriched, 464.7 nCPM)
- SLC23A2: (cell type enhanced, 750.3 nCPM)
- SLC24A5: (cell type enhanced, 199.0 nCPM)
- SLC29A4: (cell type enhanced, 89.5 nCPM)
- SLC2A12: (group enriched, 601.1 nCPM)
- SLC38A3: (cell type enhanced, 42.6 nCPM)
- SLC39A12: (group enriched, 912.3 nCPM)
- SLC39A3: (cell type enhanced, 4.3 nCPM)
- SLC45A2: (cell type enriched, 51.2 nCPM)
- SLC4A2 (solute carrier family 4 member 2): (group enriched, 332.5 nCPM)
- SLC6A12: (cell type enhanced, 76.7 nCPM)
- SLC6A13: (group enriched, 733.2 nCPM)
- SLC6A15: (group enriched, 182.7 nCPM)
- SLC6A17: (cell type enhanced, 71.6 nCPM)
- SLC6A20: (cell type enhanced, 392.2 nCPM)
- SLC6A9: (cell type enhanced, 51.2 nCPM)
- SLC7A10: (group enriched, 42.6 nCPM)
- SLC7A5: (cell type enhanced, 400.7 nCPM)
- SLCO1A2: (group enriched, 225.9 nCPM)
- SLCO1C1: (group enriched, 370.9 nCPM)
- SMC6: (cell type enhanced, 891.0 nCPM)
- SMIM44: (cell type enhanced, 4.3 nCPM)
- SNAI2: (cell type enhanced, 141.8 nCPM)
- SNCA: (group enriched, 876.2 nCPM)
- SOX10: (group enriched, 167.7 nCPM)
- SPTBN2: (cell type enhanced, 149.2 nCPM)
- ST3GAL5: (cell type enhanced, 558.4 nCPM)
- ST6GALNAC2: (cell type enhanced, 89.5 nCPM)
- ST8SIA6: (cell type enhanced, 268.7 nCPM)
- STK31: (cell type enhanced, 55.4 nCPM)
- STRIP2: (cell type enhanced, 989.0 nCPM)
- SULF1 (sulfatase 1): (cell type enhanced, 669.3 nCPM)
- SULT4A1 (sulfotransferase family 4A member 1): (cell type enhanced, 63.9 nCPM)
- SYT3: (cell type enhanced, 4.3 nCPM)
- TAFA3: (cell type enhanced, 29.8 nCPM)
- TBKBP1: (cell type enhanced, 29.8 nCPM)
- TDRD9: (cell type enhanced, 157.7 nCPM)
- TECTB: (cell type enriched, 17.1 nCPM)
- TEX2: (cell type enhanced, 456.1 nCPM)
- TFAP2A: (cell type enhanced, 387.8 nCPM)
- TFAP2B: (cell type enhanced, 231.0 nCPM)
- TIMP3: (cell type enhanced, 5848.8 nCPM)
- TLCD4: (cell type enhanced, 25.6 nCPM)
- TLCD4-RWDD3 (TLCD4-RWDD3 readthrough): (group enriched, 85.3 nCPM)
- TMCC2: (cell type enhanced, 63.9 nCPM)
- TMEM132A: (cell type enhanced, 132.2 nCPM)
- TMEM151A: (cell type enhanced, 17.1 nCPM)
- TMEM192: (cell type enriched, 456.1 nCPM)
- TMEM268: (cell type enhanced, 162.0 nCPM)
- TMEM272: (group enriched, 6.3 nCPM)
- TMEM63C: (cell type enhanced, 25.6 nCPM)
- TMEM72: (group enriched, 85.3 nCPM)
- TMEM98: (cell type enriched, 1206.4 nCPM)
- TNRC6A: (cell type enhanced, 1244.8 nCPM)
- TPBGL: (group enriched, 4.2 nCPM)
- TPRN: (cell type enhanced, 106.6 nCPM)
- TRAM1L1: (cell type enhanced, 12.8 nCPM)
- TRIB2: (cell type enhanced, 129.0 nCPM)
- TRPM1: (group enriched, 204.6 nCPM)
- TRPM3: (cell type enhanced, 11727.4 nCPM)
- TRPM7: (cell type enhanced, 763.1 nCPM)
- TRPV2: (cell type enhanced, 54.3 nCPM)
- TSC22D4: (cell type enhanced, 289.9 nCPM)
- TSGA10IP: (group enriched, 33.5 nCPM)
- TSPAN10: (cell type enriched, 379.4 nCPM)
- TTLL4: (cell type enhanced, 123.6 nCPM)
- TTR: (group enriched, 61787.5 nCPM)
- TUBB4A: (cell type enhanced, 85.3 nCPM)
- TYR: (cell type enriched, 1259.5 nCPM)
- TYRP1: (cell type enriched, 4717.1 nCPM)
- UBAP1L: (cell type enhanced, 140.7 nCPM)
- UGT3A2: (cell type enhanced, 12.8 nCPM)
- VAMP5: (cell type enhanced, 303.8 nCPM)
- VAT1L: (cell type enhanced, 481.7 nCPM)
- ZNF311: (cell type enhanced, 4.1 nCPM)
- ZNF385A: (cell type enhanced, 149.2 nCPM)
- ZNF536: (cell type enhanced, 754.5 nCPM)
- ZNF626: (cell type enhanced, 8.5 nCPM)
- ZNF749: (cell type enhanced, 25.6 nCPM)

Gene class: Elevated expression in Pigment cells (cell type group)
